Set: PMC11801220-NIHMS2038999-supplement-14.xlsx-Exc-BNC2-gene_BNC2
Species: Homo sapiens
Database: Harmonizome dataset Rummagene Transcription Factor Associations 2026
Study: PMC11801220
Set type: transcription factor
Association: gene-transcription factor associations from automated text-mining of biomedical literature
Measurement: association by text-mining

Genes (229):
ABR, ADAM12, ADAMTS16, ADCY8, ADCYAP1R1, ADGRB3, ADGRL4, AFF2, AFF3, AJAP1, ALMS1, AMPH, ANK2, ANKRD44, APP, ARHGEF10L, ARHGEF3, ARIH1, ARL15, ARL5C, ASAP2, ASIC2, ATP2B1, ATP2B2, ATRNL1,
B3GALT1, BASP1, BCL11A, BMPER, BNC2, BRINP3, C8orf34, CACNA2D3, CACNG4, CDH13, CDK14, CELF2, CFAP44, CFAP54, CHL1, CHRM2, CHRM3, CHST9, CIT, CLSTN2, CLSTN3, CLVS1, CNTNAP2, CNTRL, COL11A1,
COL13A1, CPNE5, CPNE8, CRHR2, CSMD1, CSMD2, CTNNA1, DAB1, DCC, DENND2A, DGKB, DGKG, DLG2, DLGAP2, DLGAP3, DNAH9, DOCK10, DPYD, DPYSL3, DSCAM, DSCAML1, EBF1, EBF2, EBF3, ENTPD3,
EPHA10, EPHA3, EPHB1, ERC2, ERICH3, FAM124A, FAM135B, FAT3, FAT4, FBN2, FBRSL1, FRAS1, FRMD4B, FRMPD1, FSTL5, GAB1, GABRB1, GABRB3, GABRG3, GFOD1, GLIS1, GPC5, GRIA1, GRIA3, GRID1,
GRIK1, GRIK4, GRIN2A, GRIN2B, GRIN3A, GRK5, GRM1, GRM5, GRM7, HCN1, HDAC9, IL1RAP, IL1RAPL1, IQGAP2, JARID2, KCND2, KCNH5, KCNJ3, KCNMA1, KCNQ3, KCTD1, KCTD16, KHDRBS3, KIAA1217, KIF13A,
LCORL, LDLRAD4, LRP1B, LRRC4C, LRRC7, LUZP2, MAGI1, MAML2, MAPK4, MEIS1, MTSS1, MTUS2, NAV3, NBEA, NECAB1, NEGR1, NETO2, NHS, NR3C1, NRCAM, NRXN3, NTRK2, NXPH1, OPRM1, OTOA,
PCBP3, PCDH7, PCDH9, PDZD2, PDZRN4, PHACTR2, PIP5K1B, PKIB, PLXNA4, POU2F2, PREX2, PRICKLE2, PRKAG2, PRKD1, PTCHD1, PTPRK, PTPRN2, RAB3C, RALYL, RASGEF1B, RASGRF2, RBFOX1, RCAN2, RELN, RERE,
RGS6, RGS7BP, RPH3A, RUFY1, RYR2, RYR3, SCAPER, SERPINI1, SETBP1, SGSM1, SHISA6, SLC16A2, SLC16A9, SLC1A2, SLC24A3, SLC35F4, SLC6A1, SLC7A1, SLC9A9, SMYD3, SNTB1, SNTG1, SORCS1, SPAG16, SPOCK1,
SPOCK2, SSBP2, SUSD4, SYN3, SYT16, TENM2, TENM4, THSD7A, TIAM1, TMEM163, TMTC1, TNR, TNRC18, TNS3, TRHDE, TRHR, TRIM24, TRPC3, TRPC5, TRPC7, TSHZ3, TSPAN18, UNC13C, VAT1L, WDFY3,
WSCD2, WWC1, ZBTB20, ZNF804B
